Disease: chronic pancreatitis
Species: Danio rerio
Database: Alliance of Genome Resources disease annotations
Description: A pancreatitis that is characterized by long-term inflamation of the pancreas.
Identifier: DOID:0051065
Parent terms: is a pancreatitis
Child terms with annotated genes: autoimmune pancreatitis (7)
Evidence codes: IEA electronic annotation

Associated genes (44):
- prss1 (serine protease 1): implicated via orthology, IEA based on PRSS1 (Hsa), PRSS2 (Hsa), Prss3b (Mmu)
- bmi1a (BMI1 proto-oncogene, polycomb ring finger a): marker via orthology, IEA based on BMI1 (Hsa)
- zgc:172053 (zgc:172053): marker via orthology, IEA based on REG1A (Hsa), Reg1a (Rno), Reg3b (Rno) | implicated via orthology, IEA based on Reg3b (Rno)
- apoa4b.2 (apolipoprotein A4 b, tandem duplicate 2): marker via orthology, IEA based on APOA4 (Hsa)
- dld (deltaD): marker via orthology, IEA based on DLL1 (Hsa)
- jag1a (jagged canonical Notch ligand 1a): marker via orthology, IEA based on JAG1 (Hsa)
- dla (deltaA): marker via orthology, IEA based on DLL1 (Hsa)
- cbsb (cystathionine beta-synthase b): marker via orthology, IEA based on Cbs (Rno)
- badb (BCL2 associated agonist of cell death b): marker via orthology, IEA based on Bad (Rno)
- cftr (CF transmembrane conductance regulator): implicated via orthology, IEA based on CFTR (Hsa)
- si:dkey-241l7.2 (si:dkey-241l7.2): implicated via orthology, IEA based on Reg3b (Rno) | marker via orthology, IEA based on REG1A (Hsa), Reg1a (Rno), Reg3b (Rno)
- eslec (eosinophil lineage-specific marker): marker via orthology, IEA based on REG1A (Hsa), Reg1a (Rno)
- si:ch211-125e6.12 (si:ch211-125e6.12): implicated via orthology, IEA based on Reg3b (Rno) | marker via orthology, IEA based on Reg1a (Rno), Reg3b (Rno)
- col1a1a (collagen, type I, alpha 1a): implicated via orthology, IEA based on Col1a1 (Rno)
- cygb2 (cytoglobin 2): marker via orthology, IEA based on Cygb (Rno)
- apoa4b.1 (apolipoprotein A4 b, tandem duplicate 1): marker via orthology, IEA based on APOA4 (Hsa)
- si:ch211-125e6.5 (si:ch211-125e6.5): implicated via orthology, IEA based on Reg3b (Rno) | marker via orthology, IEA based on REG1A (Hsa), Reg1a (Rno), Reg3b (Rno)
- cygb1 (cytoglobin 1): marker via orthology, IEA based on Cygb (Rno)
- il1b (interleukin 1, beta): implicated via orthology, IEA based on IL1B (Hsa)
- si:ch211-125e6.13 (si:ch211-125e6.13): implicated via orthology, IEA based on Reg3b (Rno) | marker via orthology, IEA based on Reg1a (Rno), Reg3b (Rno)
- cahz (carbonic anhydrase): implicated via orthology, IEA based on CA1 (Hsa), CA2 (Hsa)
- ngfa (nerve growth factor a (beta polypeptide)): marker via orthology, IEA based on Ngf (Rno)
- rnf2 (ring finger protein 2): marker via orthology, IEA based on RNF2 (Hsa)
- apoa4b.3 (apolipoprotein A4 b, tandem duplicate 3): marker via orthology, IEA based on APOA4 (Hsa)
- col1a1b (collagen, type I, alpha 1b): implicated via orthology, IEA based on Col1a1 (Rno)
- ca2 (carbonic anhydrase 2): implicated via orthology, IEA based on CA2 (Hsa)
- si:dkey-241l7.6 (si:dkey-241l7.6): marker via orthology, IEA based on REG1A (Hsa), Reg1a (Rno), Reg3b (Rno) | implicated via orthology, IEA based on Reg3b (Rno)
- jag1b (jagged canonical Notch ligand 1b): marker via orthology, IEA based on JAG1 (Hsa)
- si:dkey-241l7.3 (si:dkey-241l7.3): marker via orthology, IEA based on REG1A (Hsa), Reg3b (Rno) | implicated via orthology, IEA based on Reg3b (Rno)
- bmi1b (BMI1 proto-oncogene, polycomb ring finger b): marker via orthology, IEA based on BMI1 (Hsa)
- cbsa (cystathionine beta-synthase a): marker via orthology, IEA based on Cbs (Rno)
- ngfrb (nerve growth factor receptor b): marker via orthology, IEA based on NGFR (Hsa)
- si:dkey-241l7.4 (si:dkey-241l7.4): marker via orthology, IEA based on REG1A (Hsa), Reg1a (Rno), Reg3b (Rno) | implicated via orthology, IEA based on Reg3b (Rno)
- si:dkey-241l7.5 (si:dkey-241l7.5): marker via orthology, IEA based on REG1A (Hsa), Reg1a (Rno), Reg3b (Rno) | implicated via orthology, IEA based on Reg3b (Rno)
- ngfra (nerve growth factor receptor a (TNFR superfamily, member 16)): marker via orthology, IEA based on NGFR (Hsa)
- si:ch211-125e6.11 (si:ch211-125e6.11): implicated via orthology, IEA based on Reg3b (Rno) | marker via orthology, IEA based on REG1A (Hsa), Reg1a (Rno), Reg3b (Rno)
- tgfb1a (transforming growth factor, beta 1a): marker via orthology, IEA based on Tgfb1 (Rno)
- lectin (lectin): marker via orthology, IEA based on REG1A (Hsa), Reg1a (Rno), Reg3b (Rno) | implicated via orthology, IEA based on Reg3b (Rno)
- si:ch211-125e6.14 (si:ch211-125e6.14): marker via orthology, IEA based on REG1A (Hsa), Reg1a (Rno), Reg3b (Rno) | implicated via orthology, IEA based on Reg3b (Rno)
- ptch2 (patched 2): marker via orthology, IEA based on Ptch1 (Rno)
- ngfb (nerve growth factor b (beta polypeptide)): marker via orthology, IEA based on Ngf (Rno)
- apoa4a (apolipoprotein A4 a): marker via orthology, IEA based on APOA4 (Hsa)
- ifng1 (interferon gamma 1): marker via orthology, IEA based on Ifng (Rno)
- bada (BCL2 associated agonist of cell death a): marker via orthology, IEA based on Bad (Rno)

Further genes annotated to more specific terms (5):
- mhc2d8.45b1 (major histocompatibility complex class II d8.45b1)
- mhc2dab (major histocompatibility complex class II DAB gene)
- mhc2dbb (major histocompatibility complex class II DBB gene)
- mhc2dcb (major histocompatibility complex class II DCB gene)
- mhc2dgb (major histocompatibility complex class II DGB gene)
